# peptide transport

Organism: Gallus gallus
Source: Gene Ontology annotations
Aspect: biological process
Evidence codes: IEA electronic annotation

The directed movement of peptides, compounds of two or more amino acids where the alpha carboxyl group of one is bound to the alpha amino group of another, into, out of or within a cell, or between cells, by means of some agent such as a transporter or pore.

Genes annotated directly (3):
- ABCB9 (ATP binding cassette subfamily B member 9): involved in, IEA
- TAP1 (transporter 1, ATP binding cassette subfamily B member, MHCB region): involved in, IEA
- TAP2 (transporter 2, ATP binding cassette subfamily B member, MHCB region): involved in, IEA

Further genes annotated to more specific terms (33):
HNF1B, RAB11FIP2, FSHB, SLC15A2, SELENOT, PARK7, FFAR4, FAM3B, HNF1A, SLC9A3R1, RAB3A, ABCB10, SLC15A4, EXOC3L1, VIP, SLC15A1, CPLX3, PTPRN, ABCC5, SLC25A39, EDN3, MFSD1, FSHR, SLC30A8, ADCYAP1,
NR3C1, SLC25A40, STX1A, ABCC1, SNX19, MAFA, CPLX1, MGST1

Identifier: GO:0015833
Parent terms: is a transport
Child terms with annotated genes: peptide secretion (22); oligopeptide transport (13); peptide antigen transport (1); dipeptide transmembrane transport from lysosomal lumen to cytosol (1)
